Disease: cryptogenic organizing pneumonia
Species: Xenopus laevis
Database: Alliance of Genome Resources disease annotations
Description: An idiopathic interstitial pneumonia characterized by lung inflammation and scarring that obstructs the small airways and air sacs of the lungs (alveoli). A flu-like illness, with a cough, fever, a feeling of illness (malaise), fatigue, and weight loss, heralds the onset in about 50% of people. Frequent presence of crackling sounds (called Velcro crackles) when the doctor listens with a stethoscope.
Identifier: DOID:0050157
Synonyms: BOOP; bronchiolitis obliterans organising pneumonia; bronchiolitis obliterans organizing pneumonia; cryptogenic organising pneumonia; Cryptogenic organising pneumonitis; Cryptogenic Organizing Pneumonias
Parent terms: is a idiopathic interstitial pneumonia; is a Organizing Pneumonia
Evidence codes: IEA electronic annotation

Associated genes (2):
- tnfrsf1a.L (TNF receptor superfamily member 1A L homeolog): marker via orthology, IEA based on TNFRSF1A (Hsa)
- tnfrsf1a.S (TNF receptor superfamily member 1A S homeolog): marker via orthology, IEA based on TNFRSF1A (Hsa)
